PLSCR1 (phospholipid scramblase 1)
Homo sapiens, ChEA3 tissue library, muscle

Content: genes co-expressed with the factor in samples of this tissue

Co-expressed genes (300):
TRIM21, PARP9, SP110, IFI35, ISG15, GBP1, DDX60, OAS3, IFIT5, IFIH1, OAS2, DTX3L, EPSTI1, HERC5, SAMD9, RIGI, TDRD7, IFIT3, OAS1, IFI44L, IFI16, HERC6, ZNFX1, IFIT1, PARP14,
SAMD9L, UBE2L6, RP11-383F6.1, IFI44, MX1, IFI6, GBP3, TRIM34, IFIT2, USP18, RTP4, PARP12, DHX58, DDX60L, PLAAT2, BIRC3, IFITM1, THEMIS2, CD68, TRIM5, TAP1, EIF2AK2, IRF9, ISG20, OASL,
ZDHHC4P1, TLR3, MX2, TAP2, CXCL11, IFI27, ZC3HAV1, SLC15A3, NT5E, SLC6A15, AIM2, B2M, PHF11, ADAR, IRF7, IL7R, CASP1, SHFL, TNFRSF6B, ARL14EPL, GBP5, TNFSF13B, PNPT1, BLZF1, RAB27B,
TMEM123, IL4I1, BTN3A3, IFNB1, SCARB2, UBA7, PI4K2B, AC009950.1, TRIM14, TRIM22, PSMB9, HNRNPLP1, ELF1, MLKL, HLA-A, SP100, STAT1, CD5L, CLEC2B, RNF213, TMSB10, AC097711.1, APOL2, TMX1, CTSL,
MT1E, LGALS3BP, APOBEC3G, RGS2, CAPG, TMEM171, HELZ2, HLA-E, APOL1, CASP4, SOAT1, TRIM25, GBP2, SLFN12, ANO7L1, RSAD2, IFI30, S100A6, ELL2, SP140L, WASHC4, HPS3, MYF5, SYT1, TUT7,
PSMB8, STAT2, NMI, BBS12, AC007253.1, CA9, BIRC2, MTCO1P18, TIPE3, RPSAP52, OR10AC1, PARP4, RP3-399J4.4, FNDC3A, MIER1, LY6E, NUDCD1, PSEN1, CHMP5, RP11-72M10.4, UHRF2, CXCL10, HIF1A, EVC2, PLSCR2,
BTN3A2, NRSN1, CBX1P3, AKR1C1, UAP1, WTAP, TEC, TWIST1, RPS6KC1, TBK1, OR2AO1P, MASTL, LRRC17, HLA-B, NFE2L3, LAP3, UBA6, RGS20, NOC3L, ZNF354B, BBS7, GOLM1, ATP5PBP1, BBX, ETV7,
RP5-837J1.1, UNC93B1, ZNF350, RP11-651J20.1, SAT1, BRCA2, NBPF21P, ERRFI1, CMPK2, FAS, AL022397.1, ARHGEF28, NOD2, RP4-641G12.3, PSORS1C1, RP11-466G12.3, BAZ1A, ZPLD1, TMTC1, TREX1, FPR1, RAB8B, TMEM50A, SLC31A2, DUSP4,
IQGAP1, DMRTC2, BST2, DPP4, RP11-717K11.2, EXOC1, TRIM38, CNOT8, DNAJA1, DKK1, RP11-288C17.1, AKAP10, TM2D2, PTGFR, TMOD3, NATP, RAET1L, UTP25, SRGN, PDZPH1P, RP11-758I14.3, GTF2B, VEGFC, HDX, RNF149,
TBC1D3H, AC008522.1, ZNF654, NBN, CTNNBL1, NUP54, HLA-F, PMAIP1, DPYD, MAP4K4, SAR1A, LGALS8, RP11-686D22.3, CYCSP42, ARFGAP3, CASP7, YBX2P1, SECTM1, MME, PDS5A, RP3-468K18.6, RPS27L, ID1, ADSS2, CMTR1,
ATG12, ANKIB1, PRDM8, SNAPC1, RP11-424M22.1, S100A3, PANK2, CCDC89, NUB1, CHEK2, MOB1A, STXBP3, SLC39A8, GPR180, TRIAP1P1, RGS17, DDX24, WARS1, RASA2, CTSS, OLFML3, POLR3C, UTP6, MLPH, RP11-680E19.2,
C4orf33, TGIF1, PLAUR, SNAI2, PARP8, BMAL2, CD44, TMEM165, SLC9B2, RP11-134F2.8, SLC38A2, RP11-242C24.2, TENT5A, CCL20, C17orf67, NUDT5, SPART, PRPF40A, WDR36, RPE, TLR2, TMBIM6, HLA-C, TGFBR2, TAF1A
